# Gfi1 (growth factor independent 1 transcription repressor) (part 1 of 4)

Organism: Mus musculus
Source: TFLink, small- and large-scale evidence

Targets (14350):
1110004F10Rik, 1500011B03Rik, 1600014C23Rik, 1700001O22Rik, 1700003F12Rik, 1700010I14Rik, 1700012B07Rik, 1700018B08Rik, 1700020L13Rik, 1700020N01Rik, 1700025C18Rik, 1700028K03Rik, 1700029F12Rik, 1700029H14Rik, 1700056E22Rik, 1700064H15Rik, 1700069L16Rik, 1700102P08Rik, 1700113H08Rik, 1810010H24Rik, 1810024B03Rik, 1810049J17Rik, 1810062G17Rik, 2010109A12Rik, 2010315B03Rik,
2210016L21Rik, 2310009B15Rik, 2310022A10Rik, 2310033P09Rik, 2310034G01Rik, 2310057M21Rik, 2310061I04Rik, 2410002F23Rik, 2510039O18Rik, 2610008E11Rik, 2610021A01Rik, 2610318N02Rik, 2700049A03Rik, 2810021J22Rik, 2810408A11Rik, 2900026A02Rik, 3110001I22Rik, 3110070M22Rik, 3110082J24Rik, 3300002I08Rik, 4833439L19Rik, 4921504E06Rik, 4930404H24Rik, 4930408O17Rik, 4930447C04Rik,
4930470P17Rik, 4930474N05Rik, 4930503L19Rik, 4930507D05Rik, 4930518I15Rik, 4930519G04Rik, 4930519P11Rik, 4930522L14Rik, 4930523C07Rik, 4930524J08Rik, 4930535I16Rik, 4930544D05Rik, 4930544G11Rik, 4930544L04Rik, 4930550C14Rik, 4930553M12Rik, 4930558K02Rik, 4930564D02Rik, 4930595D18Rik, 4931422A03Rik, 4931429L15Rik, 4933402J07Rik, 4933406P04Rik, 4933408J17Rik, 4933424G06Rik,
4933427D14Rik, 4933428G20Rik, 4933430I17Rik, 5730522E02Rik, 5730596B20Rik, 6330409D20Rik, 6430548M08Rik, 6430550D23Rik, 6820408C15Rik, 7530416G11Rik, 8030441M13Rik, 9030612E09Rik, 9130008F23Rik, 9130213A22Rik, 9130230L23Rik, 9230106D20Rik, 9230109A22Rik, 9430015G10Rik, 9430069I07Rik, 9530068E07Rik, 9930022D16Rik, A030005K14Rik, A130057D12Rik, A230052G05Rik, A2m,
A330017A19Rik, A330070K13Rik, A430033K04Rik, A4galt, A4gnt, A530084C06Rik, A630001G21Rik, A730015C16Rik, A730018C14Rik, A730049H05Rik, A730061H03Rik, A730071L15Rik, A830005F24Rik, A930002H24Rik, A930003A15Rik, A930004D18Rik, A930033H14Rik, AA474408, Aaas, Aacs, Aadat, Aagab, Aak1, Aamdc, Aamp,
Aanat, Aar2, Aard, Aars1, Aars2, Aarsd1, Aasdh, Aasdhppt, Aass, Aatf, Aatk, AB124611, Abat, Abca1, Abca13, Abca14, Abca16, Abca17, Abca2, Abca3, Abca4, Abca5, Abca6, Abca7, Abca8b,
Abcb10, Abcb1b, Abcb4, Abcb6, Abcb7, Abcb8, Abcb9, Abcc1, Abcc10, Abcc12, Abcc2, Abcc3, Abcc4, Abcc5, Abcc6, Abcc8, Abcc9, Abcd1, Abcd2, Abcd3, Abcd4, Abce1, Abcf1, Abcf2, Abcf3,
Abcg1, Abcg2, Abcg3, Abcg4, Abcg8, Abhd10, Abhd11, Abhd12, Abhd12b, Abhd13, Abhd14a, Abhd14b, Abhd15, Abhd16a, Abhd17a, Abhd17b, Abhd17c, Abhd18, Abhd2, Abhd3, Abhd4, Abhd5, Abhd6, Abhd8, Abi1,
Abi2, Abi3, Abitram, Abl1, Abl2, Ablim1, Ablim2, Ablim3, Abo, Abr, Abracl, Abraxas1, Abraxas2, Abt1, Abtb1, Abtb2, Abtb3, Acaa1a, Acaa2, Acaca, Acacb, Acad10, Acad11, Acad12, Acad8,
Acad9, Acadl, Acadm, Acads, Acadsb, Acadvl, Acan, Acap1, Acap2, Acap3, Acat1, Acat2, Acbd3, Acbd4, Acbd5, Acbd6, Acbd7, Accs, Accsl, Acd, Ace, Acer1, Acer2, Acer3, Ache,
Acin1, Ackr3, Ackr5, Acly, Acmsd, Aco1, Aco2, Acot1, Acot11, Acot12, Acot13, Acot4, Acot7, Acot8, Acot9, Acox1, Acox2, Acox3, Acp1, Acp2, Acp3, Acp5, Acp6, Acp7, Acr,
Acrbp, Acsbg1, Acsbg2, Acsbg3, Acsf2, Acsf3, Acsl1, Acsl3, Acsl4, Acsl5, Acsl6, Acsm1, Acsm3, Acss1, Acss2, Acss3, Acta1, Actb, Actc1, Actg1, Actg2, Actl6a, Actl6b, Actl7a, Actn1,
Actn2, Actn3, Actn4, Actr10, Actr1a, Actr1b, Actr2, Actr3, Actr3b, Actr5, Actr6, Actr8, Actrt3, Acvr1, Acvr1b, Acvr1c, Acvr2a, Acvr2b, Acvrl1, Acy1, Acyp1, Ada, Adad1, Adad2, Adam10,
Adam11, Adam12, Adam15, Adam17, Adam18, Adam19, Adam1b, Adam22, Adam28, Adam3, Adam32, Adam33, Adam34, Adam5, Adam8, Adam9, Adamts1, Adamts10, Adamts14, Adamts15, Adamts17, Adamts19, Adamts2, Adamts20, Adamts3,
Adamts4, Adamts5, Adamts6, Adamts7, Adamts8, Adamts9, Adamtsl1, Adamtsl2, Adamtsl3, Adamtsl4, Adamtsl5, Adap1, Adap2, Adar, Adarb1, Adat1, Adat3, Adck1, Adck2, Adck5, Adcy10, Adcy3, Adcy4, Adcy5, Adcy6,
Adcy7, Adcy8, Adcy9, Adcyap1r1, Add1, Add2, Add3, Adgb, Adgra1, Adgra2, Adgra3, Adgrb1, Adgrb2, Adgrb3, Adgre1, Adgre5, Adgrf1, Adgrf2, Adgrf3, Adgrg1, Adgrg2, Adgrg3, Adgrg5, Adgrg6, Adgrl1,
Adgrl2, Adgrl3, Adgrl4, Adgrv1, Adh1, Adh5, Adh7, Adhfe1, Adi1, Adig, Adipoq, Adipor1, Adipor2, Adk, Adm, Adnp, Adnp2, Ado, Adora1, Adora2a, Adora2b, Adora3, Adpgk, Adprh, Adprhl1,
Adprm, Adprs, Adra1a, Adra1b, Adra2b, Adrb2, Adrm1, Adsl, Adss1, Adss2, Adtrp, Aebp2, Aen, Afap1, Afap1l1, Afap1l2, Afdn, Aff1, Aff2, Aff4, Afg1l, Afg2a, Afg3l1, Afg3l2, Afm,
Afmid, Afp, Aftph, Aga, Agap1, Agap3, Agbl2, Agbl3, Agbl4, Agbl5, Agfg1, Agfg2, Aggf1, Agk, Agl, Ago1, Ago2, Ago3, Ago4, Agpat1, Agpat2, Agpat3, Agpat4, Agpat5, Agps,
Agr3, Agrn, Agrp, Agtpbp1, Agtr1a, Agtrap, Agxt, Ahctf1, Ahcy, Ahcyl1, Ahcyl2, Ahdc1, Ahi1, Ahnak, Ahnak2, Ahrr, Ahsa1, Ahsa2, Ahsg, AI854703, AI987944, Aicda, Aida, Aif1l, Aifm1,
Aifm2, Aifm3, Aig1, Aim2, Aimp1, Aimp2, Aip, Aire, Airim, Ajap1, Ajm1, Ajuba, Ak1, AK157302, Ak2, Ak3, Ak4, Ak6, Ak7, Ak8, Ak9, Akain1, Akap1, Akap10, Akap11,
Akap12, Akap13, Akap17b, Akap5, Akap7, Akap8, Akap8l, Akap9, Akip1, Akirin1, Akirin2, Akna, Akr1a1, Akr1b1, Akr1b10, Akr1c13, Akr1c19, Akr1cl, Akr1e1, Akr7a5, Akt1, Akt1s1, Akt2, Akt3, Aktip,
Alad, Alas1, Alcam, Aldh16a1, Aldh18a1, Aldh1a2, Aldh1a3, Aldh1b1, Aldh1l1, Aldh1l2, Aldh2, Aldh3a2, Aldh3b1, Aldh4a1, Aldh5a1, Aldh6a1, Aldh7a1, Aldh8a1, Aldh9a1, Aldoa, Aldoc, Alg1, Alg10, Alg11, Alg12,
Alg13, Alg14, Alg2, Alg3, Alg5, Alg6, Alg8, Alg9, Alk, Alkal1, Alkal2, Alkbh1, Alkbh2, Alkbh3, Alkbh4, Alkbh5, Alkbh6, Alkbh7, Alkbh8, Allc, Alms1, Alox12b, Alox5, Alox5ap, Alox8,
Aloxe3, Alpk1, Alpk3, Alpl, Als2, Als2cl, Alyref, Alyref2, Amacr, Ambp, Ambra1, Amd1, Amdhd1, Amdhd2, Amer1, Amer3, Amfr, Amh, Amhr2, Amigo1, Amigo2, Ammecr1, Ammecr1l, Amn, Amn1,
Amot, Amotl1, Amotl2, Ampd2, Ampd3, Amph, Amy1, Amz1, Amz2, Anapc1, Anapc10, Anapc11, Anapc13, Anapc15, Anapc16, Anapc2, Anapc4, Anapc5, Anapc7, Ang, Angel1, Angel2, Angpt1, Angpt2, Angpt4,
Angptl1, Angptl2, Angptl3, Angptl4, Angptl8, Ank, Ank1, Ank2, Ank3, Ankar, Ankdd1b, Ankef1, Ankfy1, Ankhd1, Ankib1, Ankk1, Ankle1, Ankle2, Ankmy1, Ankmy2, Ankra2, Ankrd10, Ankrd12, Ankrd13a, Ankrd13b,
Ankrd13c, Ankrd13d, Ankrd16, Ankrd17, Ankrd2, Ankrd22, Ankrd23, Ankrd24, Ankrd26, Ankrd27, Ankrd28, Ankrd34b, Ankrd34c, Ankrd35, Ankrd37, Ankrd39, Ankrd40, Ankrd42, Ankrd44, Ankrd45, Ankrd46, Ankrd48, Ankrd50, Ankrd52, Ankrd53,
Ankrd54, Ankrd6, Ankrd60, Ankrd63, Ankrd66, Ankrd9, Anks1, Anks1b, Anks3, Anks6, Ankzf1, Anln, Ano1, Ano10, Ano2, Ano4, Ano5, Ano6, Ano7, Ano8, Ano9, Anp32a, Anp32b, Anp32e, Anpep,
Antkmt, Antxr2, Anxa1, Anxa11, Anxa2, Anxa3, Anxa4, Anxa5, Anxa6, Anxa8, Anxa9, Aoah, Aoc1, Aoc1l2, Aox1, Aox4, Ap1ar, Ap1b1, Ap1g1, Ap1g2, Ap1m1, Ap1m2, Ap1s1, Ap1s2, Ap1s3,
Ap2a1, Ap2a2, Ap2b1, Ap2m1, Ap2s1, Ap3b1, Ap3b2, Ap3d1, Ap3m1, Ap3m2, Ap3s1, Ap3s2, Ap4b1, Ap4e1, Ap4m1, Ap4s1, Ap5b1, Ap5m1, Ap5s1, Ap5z1, Apaf1, Apba1, Apba2, Apba3, Apbb1,
Apbb1ip, Apbb2, Apbb3, Apc, Apc2, Apcdd1, Apeh, Apex1, Apex2, Aph1a, Aph1b, Aph1c, Api5, Apip, Aplf, Aplnr, Aplp2, Apmap, Apobec1, Apobec2, Apobec3, Apobec4, Apobr, Apoc1, Apoc2,
Apoc4, Apoe, Apoh, Apoo, Apool, App, Appbp2, Appl1, Appl2, Aprt, Aptx, Aqp11, Aqp2, Aqp3, Aqp8, Aqp9, Aqr, Ar, Araf, Arap1, Arap2, Arap3, Arb2a, Arc, Arcn1,
Areg, Arel1, Arf1, Arf2, Arf3, Arf4, Arf5, Arf6, Arfgap1, Arfgap2, Arfgap3, Arfgef1, Arfgef2, Arfgef3, Arfip1, Arfip2, Arfrp1, Arg1, Arg2, Arglu1, Arhgap1, Arhgap10, Arhgap11a, Arhgap12, Arhgap15,
Arhgap17, Arhgap18, Arhgap19, Arhgap20, Arhgap21, Arhgap22, Arhgap23, Arhgap24, Arhgap25, Arhgap26, Arhgap27, Arhgap28, Arhgap29, Arhgap30, Arhgap31, Arhgap32, Arhgap33, Arhgap35, Arhgap36, Arhgap39, Arhgap4, Arhgap40, Arhgap42, Arhgap44, Arhgap45,
Arhgap8, Arhgdia, Arhgdib, Arhgdig, Arhgef1, Arhgef10, Arhgef10l, Arhgef11, Arhgef12, Arhgef15, Arhgef16, Arhgef17, Arhgef18, Arhgef19, Arhgef2, Arhgef26, Arhgef28, Arhgef3, Arhgef37, Arhgef38, Arhgef39, Arhgef4, Arhgef40, Arhgef6, Arhgef7,
Arhgef9, Arid1a, Arid1b, Arid2, Arid3a, Arid3b, Arid3c, Arid4a, Arid4b, Arid5a, Arid5b, Arih1, Arih2, Ark2c, Ark2n, Arl1, Arl10, Arl11, Arl13b, Arl14ep, Arl15, Arl16, Arl2, Arl2bp, Arl3,
Arl4a, Arl4c, Arl4d, Arl5a, Arl5b, Arl5c, Arl6, Arl6ip1, Arl6ip4, Arl6ip5, Arl6ip6, Arl8a, Arl8b, Armc1, Armc10, Armc2, Armc3, Armc5, Armc6, Armc7, Armc8, Armc9, Armcx1, Armcx3, Armcx4,
Armcx5, Armh1, Armh3, Arnt, Arnt2, Arpc1a, Arpc1b, Arpc2, Arpc3, Arpc4, Arpc5, Arpc5l, Arpin, Arpp19, Arpp21, Arrb1, Arrb2, Arrdc1, Arrdc2, Arrdc3, Arrdc4, Arsa, Arsb, Arsg, Arsk,
Art3, Art4, Art5, Artn, Arv1, Arvcf, Asah1, Asap1, Asap2, Asap3, Asb1, Asb10, Asb13, Asb15, Asb16, Asb17, Asb2, Asb3, Asb6, Asb7, Asb8, Ascc1, Ascc2, Ascc3, Ascl2,
Ascl4, Ascl5, Asf1a, Asf1b, Ash1l, Ash2l, Asic1, Asic3, Asic4, Asl, Asns, Asnsd1, Aspa, Asph, Asphd1, Asphd2, Aspm, Asprv1, Aspscr1, Asrgl1, Ass1, Aste1, Astl, Astn1, Asxl1,
Asxl2, Asxl3, Atad1, Atad2, Atad2b, Atad3a, Atad5, Atat1, Atcay, Ate1, Atf1, Atf2, Atf3, Atf4, Atf5, Atf6, Atf6b, Atf7, Atf7ip, Atf7ip2, Atg10, Atg101, Atg12, Atg13, Atg14,
Atg16l1, Atg16l2, Atg2a, Atg2b, Atg3, Atg4a, Atg4b, Atg4c, Atg4d, Atg5, Atg7, Atg9a, Atg9b, Atic, Atl1, Atl2, Atl3, Atm, Atmin, Atn1, Atosa, Atosb, Atox1, Atp10a, Atp10d,
Atp11a, Atp11b, Atp11c, Atp12a, Atp13a1, Atp13a2, Atp13a3, Atp13a4, Atp1a1, Atp1a2, Atp1a3, Atp1b1, Atp1b2, Atp1b3, Atp23, Atp2a1, Atp2a2, Atp2a3, Atp2b1, Atp2b2, Atp2b4, Atp2c1, Atp2c2, Atp4a, Atp5f1a,
Atp5f1b, Atp5f1c, Atp5f1d, Atp5f1e, Atp5if1, Atp5mc1, Atp5mc2, Atp5mc3, Atp5me, Atp5mf, Atp5mg, Atp5mj, Atp5mk, Atp5pb, Atp5pd, Atp5pf, Atp5po, Atp6ap1, Atp6ap2, Atp6v0a1, Atp6v0a2, Atp6v0a4, Atp6v0b, Atp6v0c, Atp6v0d1,
Atp6v0e, Atp6v0e2, Atp6v1a, Atp6v1b2, Atp6v1c1, Atp6v1c2, Atp6v1d, Atp6v1f, Atp6v1g1, Atp6v1g2, Atp6v1h, Atp7a, Atp7b, Atp8a1, Atp8a2, Atp8b1, Atp8b2, Atp8b3, Atp8b4, Atp8b5, Atp9a, Atp9b, Atpaf1, Atpaf2, Atpsckmt,
Atr, Atraid, Atrip, Atrn, Atrnl1, Atrx, Atxn1, Atxn10, Atxn1l, Atxn2, Atxn2l, Atxn3, Atxn7, Atxn7l1, Atxn7l2, Atxn7l3, Atxn7l3b, AU040320, AU041133, Auh, Aunip, Aup1, Aurka, Aurkaip1, Aurkb,
Auts2, Aven, Avil, Avl9, Avp, Avpi1, AW146154, AW554918, Axdnd1, Axin1, Axin2, Axl, AY074887, Azi2, Azin1, Azin2, B230217C12Rik, B230307C23Rik, B2m, B3galnt1, B3galnt2, B3galt1, B3galt5, B3galt6, B3gat1,
B3gat3, B3glct, B3gnt2, B3gnt3, B3gnt5, B3gnt7, B430218F22Rik, B4galnt1, B4galnt2, B4galnt3, B4galnt4, B4galt1, B4galt2, B4galt3, B4galt4, B4galt5, B4galt6, B4galt7, B4gat1, B930094E09Rik, B9d1, B9d2, Baalc, Babam1, Babam2,
Bacc1, Bace1, Bace2, Bach1, Bach2, Bad, Bag1, Bag2, Bag3, Bag4, Bag5, Bag6, Bahcc1, Bahd1, Baiap2, Baiap2l1, Baiap2l2, Baiap3, Bak1, Bambi, Banf1, Bank1, Banp, Bap1, Bard1,
Barhl1, Barhl2, Basp1, Batf, Batf2, Batf3, Bax, Baz1a, Baz1b, Baz2a, Baz2b, Bbc3, Bbip1, Bbof1, Bbs1, Bbs10, Bbs12, Bbs2, Bbs4, Bbs5, Bbs7, Bbs9, Bbx, BC016579, BC024978,
BC025920, BC034090, BC048679, BC049762, BC051142, BC106179, Bcam, Bcan, Bcap29, Bcap31, Bcar1, Bcar3, Bcas1, Bcas2, Bcas3, Bcat1, Bcat2, Bccip, Bcdin3d, Bche, Bckdha, Bckdhb, Bckdk, Bcl10, Bcl11a,
Bcl11b, Bcl2, Bcl2l1, Bcl2l11, Bcl2l12, Bcl2l13, Bcl2l2, Bcl3, Bcl6, Bcl6b, Bcl7a, Bcl7b, Bcl7c, Bcl9, Bcl9l, Bclaf1, Bclaf3, Bcor, Bcorl1, Bcr, Bcs1l, Bdh1, Bdkrb2, Bdnf, Bdp1,
Becn1, Begain, Bend3, Bend4, Bend5, Bend6, Bend7, Best1, Bet1, Bet1l, Bfar, Bfsp1, Bfsp2, Bglap2, Bglap3, Bhlha9, Bhlhb9, Bhlhe23, Bhlhe40, Bhlhe41, Bicd1, Bicd2, Bicdl1, Bicdl2, Bicra,
Bid, Bik, Bin1, Bin2, Bin3, Birc2, Birc3, Birc5, Birc6, Bivm, Blcap, Blm, Blmh, Blnk, Bloc1s1, Bloc1s2, Bloc1s3, Bloc1s4, Bloc1s5, Bltp1, Bltp3a, Bltp3b, Blvra, Blvrb, Blzf1,
Bmal1, Bmal2, Bmf, Bmi1, Bmp1, Bmp2, Bmp2k, Bmp6, Bmp7, Bmp8a, Bmp8b, Bmpr1a, Bmpr1b, Bmpr2, Bms1, Bmx, Bmyc, Bnc1, Bnc2, Bnip1, Bnip2, Bnip3, Bnip3l, Bnipl, Bod1,
Bod1l, Bok, Bola1, Bola2, Bola3, Boll, Bop1, Bora, Borcs5, Borcs6, Borcs7, Borcs8, Bpgm, Bphl, Bpi, Bpifa3, Bpifb4, Bpnt1, Bptf, Braf, Brap, Brat1, Brca1, Brca2, Brcc3,
Brd1, Brd10, Brd2, Brd3, Brd4, Brd7, Brd8, Brd9, Brdt, Brf1, Brf2, Bri3, Bri3bp, Bricd5, Brinp2, Brinp3, Brip1, Brix1, Brk1, Brme1, Brms1, Brms1l, Brox, Brpf1, Brpf3,
Brsk2, Brwd1, Brwd3, Bscl2, Bsdc1, Bsg, Bsn, Bspry, Bst1, Bst2, Bsx, Btaf1, Btbd1, Btbd10, Btbd18, Btbd19, Btbd2, Btbd3, Btbd6, Btbd7, Btbd8, Btbd9, Btc, Btd, Btf3,
Btf3l4, Btg1, Btg2, Btg3, Btk, Btla, Btn2a2, Btnl9, Btrc, Bub1, Bub1b, Bub3, Bud13, Bud23, Bud31, Bysl, Bzw1, Bzw2, C130032M10Rik, C130050O18Rik, C1d, C1galt1, C1galt1c1, C1qbp, C1qc,
C1ql1, C1ql4, C1qtnf1, C1qtnf2, C1ra, C1rl, C2, C2cd2, C2cd2l, C2cd3, C2cd4c, C2cd4d, C2cd5, C3, C3ar1, C4bp, C5ar2, C6, C730034F03Rik, C8g, C9, Ca10, Ca11, Ca12, Ca13,
Ca14, Ca2, Ca4, Ca5a, Ca5b, Ca6, Ca7, Ca8, Ca9, Caap1, Cab39, Cab39l, Cabcoco1, Cabin1, Cables1, Cables2, Cabp1, Cabs1, Cabyr, Cacfd1, Cachd1, Cacna1a, Cacna1b, Cacna1c, Cacna1d,
Cacna1e, Cacna1g, Cacna1h, Cacna1i, Cacna1s, Cacna2d1, Cacna2d2, Cacna2d3, Cacna2d4, Cacnb1, Cacnb2, Cacnb3, Cacng1, Cacng2, Cacng3, Cacng4, Cacng5, Cactin, Cacul1, Cacybp, Cad, Cadm1, Cadm2, Cadm3, Cadm4,
Cadps, Cadps2, Cage1, Calb1, Calb2, Calca, Calcoco1, Calcoco2, Calcr, Calcrl, Cald1, Calhm2, Calhm3, Calhm5, Calm1, Calm2, Calm3, Caln1, Calr, Calr3, Calr4, Calu, Caly, Camk1, Camk1d,
Camk1g, Camk2a, Camk2b, Camk2d, Camk2n1, Camk2n2, Camkk1, Camkk2, Camkmt, Caml, Camp, Camsap1, Camsap2, Camta1, Camta2, Cand1, Cand2, Cant1, Canx, Cap1, Cap2, Capn1, Capn10, Capn12, Capn15,
Capn2, Capn3, Capn5, Capn6, Capn7, Capns1, Caprin1, Caprin2, Caps2, Capstert, Capza1, Capza2, Capzb, Card10, Card11, Card14, Card19, Card6, Card9, Carf, Carhsp1, Carinh, Carm1, Carmil1, Carmil2,
Carmil3, Carnmt1, Cars1, Cars2, Cartpt, Casc3, Casd1, Cask, Caskin1, Caskin2, Casp14, Casp16, Casp2, Casp3, Casp6, Casp7, Casp8, Casp8ap2, Casp9, Casq2, Casr, Cass4, Cast, Castor1, Castor2,
Casz1, Cat, Catip, Catsper2, Catsperd, Catspere2, Catsperg1, Catsperz, Cav1, Cav2, Cav3, Cavin1, Cbarp, Cbfa2t2, Cbfa2t3, Cbfb, Cbl, Cblb, Cblc, Cbll1, Cbln1, Cbln2, Cbln3, Cbln4, Cbr1,
Cbr3, Cbr4, Cbs, Cbx1, Cbx2, Cbx4, Cbx5, Cbx6, Cbx7, Cbx8, Cby1, Cby3, Cc2d1a, Cc2d1b, Cc2d2a, Ccar1, Ccar2, Ccbe1, Ccdc102a, Ccdc106, Ccdc107, Ccdc110, Ccdc112, Ccdc116, Ccdc117,
Ccdc12, Ccdc120, Ccdc122, Ccdc124, Ccdc125, Ccdc126, Ccdc127, Ccdc134, Ccdc136, Ccdc137, Ccdc138, Ccdc14, Ccdc141, Ccdc146, Ccdc148, Ccdc149, Ccdc15, Ccdc150, Ccdc152, Ccdc154, Ccdc157, Ccdc158, Ccdc159, Ccdc160, Ccdc162,
Ccdc163, Ccdc167, Ccdc169, Ccdc17, Ccdc170, Ccdc171, Ccdc172, Ccdc174, Ccdc175, Ccdc177, Ccdc18, Ccdc180, Ccdc181, Ccdc183, Ccdc184, Ccdc185, Ccdc186, Ccdc191, Ccdc200, Ccdc22, Ccdc25, Ccdc28a, Ccdc3, Ccdc30, Ccdc32,
Ccdc33, Ccdc34, Ccdc38, Ccdc39, Ccdc40, Ccdc43, Ccdc47, Ccdc50, Ccdc51, Ccdc57, Ccdc59, Ccdc6, Ccdc61, Ccdc62, Ccdc63, Ccdc66, Ccdc68, Ccdc69, Ccdc71, Ccdc71l, Ccdc73, Ccdc74a, Ccdc77, Ccdc78, Ccdc7b,
Ccdc8, Ccdc81, Ccdc82, Ccdc83, Ccdc85a, Ccdc85b, Ccdc85c, Ccdc86, Ccdc87, Ccdc88a, Ccdc88b, Ccdc88c, Ccdc9, Ccdc90b, Ccdc91, Ccdc92, Ccdc92b, Ccdc93, Ccdc97, Ccdc9b, Ccer2, Cchcr1, Ccin, Cck, Ccl2,
Ccl22, Ccl24, Ccl25, Ccl26, Ccl27a, Ccl3, Ccl4, Ccl6, Ccl9, Ccm2, Ccn1, Ccn3, Ccn4, Ccn5, Ccna1, Ccna2, Ccnb1, Ccnb1ip1, Ccnb2, Ccnc, Ccnd1, Ccnd2, Ccnd3, Ccndbp1, Ccne1,
Ccne2, Ccnf, Ccng2, Ccnh, Ccni, Ccnj, Ccnjl, Ccnk, Ccnl1, Ccnl2, Ccno, Ccnq, Ccnt1, Ccnt2, Ccny, Ccnyl1, Ccp110, Ccpg1, Ccr1, Ccr10, Ccr2, Ccr4, Ccr5, Ccr6, Ccr7,
Ccr9, Ccrl2, Ccs, Ccsap, Ccser1, Ccser2, Cct2, Cct3, Cct4, Cct5, Cct6b, Cct7, Cct8, Ccz1, Cd109, Cd151, Cd164, Cd164l2, Cd180, Cd19, Cd1d1, Cd200r1, Cd200r3, Cd200r4, Cd209c,
Cd209f, Cd22, Cd244a, Cd24a, Cd27, Cd274, Cd276, Cd2ap, Cd2bp2, Cd300a, Cd300c, Cd300c2, Cd300lb, Cd300lf, Cd300lg, Cd320, Cd33, Cd34, Cd36, Cd37, Cd40, Cd44, Cd46, Cd47, Cd48,
Cd5, Cd52, Cd53, Cd55, Cd55b, Cd59a, Cd59b, Cd6, Cd63, Cd68, Cd69, Cd72, Cd74, Cd79b, Cd80, Cd81, Cd82, Cd83, Cd8a, Cd9, Cd93, Cd96, Cd99l2, Cda, Cdadc1,
Cdan1, Cdc123, Cdc14a, Cdc14b, Cdc16, Cdc20, Cdc20b, Cdc23, Cdc25a, Cdc25b, Cdc25c, Cdc26, Cdc27, Cdc34, Cdc37, Cdc37l1, Cdc40, Cdc42, Cdc42bpa, Cdc42bpb, Cdc42bpg, Cdc42ep2, Cdc42ep3, Cdc42ep4, Cdc42ep5,
Cdc42se1, Cdc42se2, Cdc45, Cdc50a, Cdc5l, Cdc6, Cdc7, Cdc73, Cdca2, Cdca3, Cdca4, Cdca5, Cdca7, Cdca7l, Cdca8, Cdcp1, Cdcp2, Cdh1, Cdh10, Cdh13, Cdh15, Cdh18, Cdh2, Cdh23, Cdh24,
Cdh4, Cdh5, Cdh7, Cdhr1, Cdhr4, Cdin1, Cdip1, Cdipt, Cdiptos, Cdk1, Cdk10, Cdk11b, Cdk12, Cdk13, Cdk14, Cdk15, Cdk16, Cdk17, Cdk18, Cdk19, Cdk2, Cdk20, Cdk2ap1, Cdk2ap2, Cdk4,
Cdk5, Cdk5r1, Cdk5r2, Cdk5rap1, Cdk5rap2, Cdk5rap3, Cdk6, Cdk7, Cdk8, Cdk9, Cdkal1, Cdkl1, Cdkl2, Cdkl3, Cdkl4, Cdkl5, Cdkn1a, Cdkn1b, Cdkn1c, Cdkn2a, Cdkn2aip, Cdkn2b, Cdkn2c, Cdkn2d, Cdkn3,
Cdnf, Cdo1, Cdon, Cdpf1, Cdr1, Cdr2, Cdr2l, Cds1, Cds2, Cdsn, Cdt1, Cdv3, Cdx1, Cdyl, Cdyl2, Ceacam19, Ceacam2, Cebpa, Cebpb, Cebpd, Cebpe, Cebpg, Cebpz, Cebpzos, Cecr2,
Cela2a, Cela3b, Celf1, Celf2, Celf3, Celf4, Celf5, Celf6, Celsr1, Celsr2, Celsr3, Cemip, Cemip2, Cenatac, Cend1, Cenpa, Cenpb, Cenpc1, Cenpe, Cenpf, Cenph, Cenpi, Cenpk, Cenpl, Cenpm,
Cenpn, Cenpo, Cenpp, Cenpq, Cenps, Cenpt, Cenpu, Cenpv, Cenpw, Cenpx, Cep104, Cep112, Cep120, Cep126, Cep128, Cep131, Cep135, Cep152, Cep162, Cep164, Cep170, Cep19, Cep192, Cep20, Cep250,
Cep290, Cep295, Cep350, Cep41, Cep43, Cep44, Cep55, Cep57, Cep57l1, Cep63, Cep68, Cep70, Cep72, Cep76, Cep78, Cep83, Cep85, Cep85l, Cep89, Cep95, Cep97, Cept1, Cercam, Cerk, Cerkl,
Cers1, Cers2, Cers3, Cers4, Cers5, Cers6, Cert1, Ces1b, Ces1d, Cetn1, Cetn2, Cetn3, Cetn4, Cfap100, Cfap119, Cfap126, Cfap144, Cfap157, Cfap161, Cfap184, Cfap20, Cfap206, Cfap20dc, Cfap210, Cfap221,
Cfap251, Cfap263, Cfap298, Cfap299, Cfap300, Cfap36, Cfap410, Cfap44, Cfap45, Cfap46, Cfap52, Cfap53, Cfap54, Cfap57, Cfap58, Cfap61, Cfap69, Cfap74, Cfap77, Cfap91, Cfap97, Cfap97d1, Cfd, Cfdp1, Cfh,
Cfi, Cfl1, Cfl2, Cflar, Cfp, Cftr, Cgas, Cggbp1, Cgn, Cgnl1, Cgref1, Cgrrf1, Ch25h, Chac1, Chac2, Chad, Chadl, Chaf1a, Chaf1b, Champ1, Chat, Chchd1, Chchd2, Chchd2l2, Chchd3,
Chchd4, Chchd5, Chchd6, Chchd7, Chd1, Chd1l, Chd2, Chd3, Chd4, Chd5, Chd6, Chd7, Chd8, Chd9, Chdh, Chek1, Chek2, Cherp, Chfr, Chga, Chic2, Chid1, Chil3, Chka, Chkb,
Chl1, Chm, Chmp1a, Chmp1b2, Chmp2a, Chmp2b, Chmp3, Chmp4b, Chmp4c, Chmp5, Chmp6, Chmp7, Chn1, Chn2, Chordc1, Chp1, Chpf, Chpf2, Chpt1, Chrac1, Chrd, Chrdl1, Chrdl2, Chrm2, Chrm3,
Chrna1, Chrna10, Chrna4, Chrna7, Chrna9, Chrnb1, Chrnb2, Chrnb4, Chrnd, Chst10, Chst11, Chst12, Chst13, Chst14, Chst15, Chst3, Chst7, Chst8, Chsy1, Chsy3, Chtf18, Chtf8, Chtop, Chuk, Churc1,
Ciao1, Ciao2a, Ciao2b, Ciao3, Ciapin1, Ciart, Cib1, Cib2, Cib3, Cibar1, Cibar2, Cic, Cidea, Cideb, Cidec, Ciita, Cilk1, Cilp, Cilp2, Cimap1b, Cimap2, Cimap3, Cimip2c, Cimip4, Cimip5,
Cinp, Cip2a, Cipc, Cirbp, Cirsr, Cisd1, Cisd2, Cisd3, Cish, Cit, Cited1, Cited2, Cited4, Ciz1, CK137956, Ckap2, Ckap2l, Ckap4, Ckap5, Ckb, Cklf, Ckm, Ckmt1, Cks1b, Cks2,
Clasp1, Clasp2, Clasrp, Clba1, Clca1, Clcc1, Clcf1, Clcn1, Clcn2, Clcn3, Clcn4, Clcn5, Clcn6, Clcn7, Clcnka, Cldn1, Cldn10, Cldn11, Cldn12, Cldn14, Cldn15, Cldn23, Cldn34c1, Cldn7, Cldnd1,
Clec10a, Clec11a, Clec12a, Clec16a, Clec18a, Clec1b, Clec2d, Clec2l, Clec2m, Clec3a, Clec4a1, Clec4a3, Clec4d, Clec4g, Clec4n, Clec5a, Clgn, Clhc1, Clic1, Clic3, Clic4, Clic5, Clic6, Clint1, Clip1,
Clip2, Clip3, Clk1, Clk2, Clk3, Clk4, Clmp, Cln3, Cln5, Cln6, Cln8, Clnk, Clns1a, Clock, Clp1, Clpb, Clpp, Clps, Clpsl2, Clptm1, Clptm1l, Clpx, Clspn, Clstn1, Clstn2,
Clstn3, Clta, Cltb, Cltc, Clu, Cluh, Clvs1, Clvs2, Clybl, Cma2, Cmas, Cmbl, Cmc1, Cmc2, Cmc4, Cmip, Cmklr1, Cmpk1, Cmss1, Cmtm1, Cmtm2a, Cmtm3, Cmtm4, Cmtm6, Cmtm7,
Cmtm8, Cmtr1, Cmtr2, CN725425, Cnbd2, Cnbp, Cndp2, Cnep1r1, Cnga3, Cngb1, Cnih1, Cnih2, Cnih3, Cnih4, Cnksr1, Cnksr2, Cnksr3, Cnn2, Cnn3, Cnnm1, Cnnm2, Cnnm3, Cnnm4, Cnot1, Cnot10,
Cnot11, Cnot12, Cnot2, Cnot3, Cnot4, Cnot6, Cnot6l, Cnot7, Cnot8, Cnot9, Cnp, Cnppd1, Cnpy1, Cnpy2, Cnpy3, Cnpy4, Cnr1, Cnr2, Cnrip1, Cnst, Cntd1, Cntfr, Cntln, Cntn2, Cntn4,
Cntn5, Cntnap1, Cntnap2, Cntnap3, Cntnap4, Cntnap5a, Cntnap5b, Cntnap5c, Cntrl, Cntrob, Coa3, Coa4, Coa5, Coa6, Coa7, Coa8, Coasy, Cobl, Cobll1, Coch, Cog1, Cog2, Cog3, Cog4, Cog5,
Cog6, Cog7, Cog8, Coil, Col11a1, Col11a2, Col12a1, Col13a1, Col15a1, Col16a1, Col18a1, Col19a1, Col1a1, Col1a2, Col20a1, Col23a1, Col24a1, Col25a1, Col26a1, Col27a1, Col2a1, Col4a1, Col4a2, Col4a5, Col5a1,
Col5a2, Col5a3, Col6a2, Col6a5, Col6a6, Col7a1, Col8a1, Col9a3, Colec11, Colec12, Colq, Commd1, Commd10, Commd1b, Commd2, Commd3, Commd4, Commd5, Commd6, Commd7, Commd8, Commd9, Comt, Comtd1, Cop1,
Copa, Copb1, Copb2, Cope, Copg1, Copg2, Coprs, Cops2, Cops3, Cops4, Cops5, Cops6, Cops7a, Cops7b, Cops8, Cops9, Copz1, Copz2, Coq10a, Coq10b, Coq2, Coq3, Coq4, Coq5, Coq6,
Coq7, Coq8a, Coq8b, Coq9, Corin, Coro1a, Coro1b, Coro1c, Coro2a, Coro2b, Coro6, Coro7, Cotl1, Cox10, Cox11, Cox14, Cox15, Cox16, Cox17, Cox18, Cox19, Cox20, Cox4i1, Cox4i2, Cox5a,
Cox5b, Cox5b-ps, Cox6a1, Cox6a2, Cox6b1, Cox6c, Cox7a1, Cox7a2, Cox7a2l, Cox7c, Cox8a, Cox8c, Coxfa4, Coxfa4l3, Cp, Cpa1, Cpap, Cpd, Cpe, Cpeb1, Cpeb2, Cpeb3, Cpeb4, Cped1, Cplane1,
Cplane2, Cplx2, Cplx3, Cpm, Cpn2, Cpne1, Cpne2, Cpne3, Cpne4, Cpne5, Cpne6, Cpne7, Cpne8, Cpne9, Cpox, Cpped1, Cpsf1, Cpsf2, Cpsf3, Cpsf4, Cpsf6, Cpsf7, Cpt1a, Cpt1b, Cpt2,
Cptp, Cpvl, Cpxm1, Cpxm2, Cr1l, Cr2, Crabp1, Cracd, Cracdl, Cracr2a, Cracr2b, Cradd, Cramp1, Crat, Crb1, Crb3, Crbn, Crcp, Creb1, Creb3, Creb3l1, Creb3l2, Creb3l3, Creb5, Crebl2,
Crebrf, Crebzf, Creg1, Creld1, Creld2, Crem, Crhbp, Crhr1, Crhr2, Crim1, Crip2, Cript, Cripto, Crisp1, Crisp3, Crispld2, Crk, Crkl, Crlf1, Crlf2, Crlf3, Crls1, Crmp1, Crnkl1, Crocc,
Crot, Crtac1, Crtap, Crtc1, Crtc2, Crtc3, Crxos, Cry1, Cry2, Cryaa, Cryab, Cryba2, Cryba4, Crybb2, Crybg1, Crybg2, Crybg3, Crygb, Crygc, Crygf, Crygn, Cryl1, Cryz, Cryzl1, Cryzl2,
Cs, Csad, Csdc2, Csde1, Cse1l, Csf1, Csf1r, Csf2, Csf2ra, Csf2rb, Csf2rb2, Csf3r, Csgalnact1, Csgalnact2, Csk, Csmd1, Csnk1a1, Csnk1d, Csnk1e, Csnk1g1, Csnk1g2, Csnk1g3, Csnk2a1, Csnk2a2, Csnk2b,
Cspg4, Cspg4b, Cspg5, Cspp1, Csrnp1, Csrnp2, Csrp1, Csrp2, Cst13, Cst3, Cst7, Cstad, Cstb, Cstdc2, Cstf1, Cstf2, Cstf2t, Cstf3, Ctbp1, Ctbp2, Ctbs, Ctc1, Ctcf, Ctdnep1, Ctdp1,
Ctdsp1, Ctdsp2, Ctdspl, Ctdspl2, Ctf1, Ctf2, Cth, Cthrc1, Ctla2a, Ctla2b, Ctla4, Ctnna1, Ctnna2, Ctnna3, Ctnnal1, Ctnnb1, Ctnnbip1, Ctnnbl1, Ctnnd1, Ctnnd2, Ctns, Ctps1, Ctps2, Ctr9, Ctrc,
Ctsa, Ctsb, Ctsc, Ctsd, Ctse, Ctsg, Ctsh, Ctsl, Ctso, Ctsw, Ctsz, Cttn, Cttnbp2, Cttnbp2nl, Ctu1, Ctu2, Ctxn1, Ctxn2, Ctxnd1, Cuedc1, Cuedc2, Cul1, Cul2, Cul3, Cul4a,
Cul4b, Cul5, Cul7, Cul9, Cuta, Cutal, Cutc, Cux1, Cux2, Cwc15, Cwc22, Cwc25, Cwc27, Cwf19l1, Cwf19l2, Cwh43, Cx3cl1, Cxadr, Cxcl1, Cxcl10, Cxcl12, Cxcl14, Cxcl16, Cxcl17, Cxcl2,
Cxcr1, Cxcr4, Cxcr6, Cxxc1, Cxxc4, Cxxc5, Cyb561, Cyb561a3, Cyb561d1, Cyb561d2, Cyb5a, Cyb5b, Cyb5d1, Cyb5d2, Cyb5r1, Cyb5r2, Cyb5r3, Cyb5r4, Cyb5rl, Cyba, Cybc1, Cyc1, Cycs, Cyct, Cyfip1,
Cyfip2, Cygb, Cyhr1, Cyld, Cyp11a1, Cyp17a1, Cyp1a1, Cyp1b1, Cyp20a1, Cyp24a1, Cyp26a1, Cyp27a1, Cyp27b1, Cyp2ab1, Cyp2c50, Cyp2d22, Cyp2r1, Cyp2s1, Cyp2t4, Cyp2u1, Cyp39a1, Cyp46a1, Cyp4f13, Cyp4f16, Cyp4f17,
Cyp4v3, Cyp4x1, Cyp51, Cyp8b1, Cyren, Cyria, Cyrib, Cys1, Cysrt1, Cystm1, Cyth1, Cyth2, Cyth3, Cyth4, Czib, D030025P21Rik, D130043K22Rik, D16Ertd472e, D17H6S53E, D2hgdh, D330020A13Rik, D3Ertd751e, D430019H16Rik, D430041D05Rik, D5Ertd579e,
D630036H23Rik, D630044L22Rik, D630045J12Rik, D7Ertd443e, D830039M14Rik, D8Ertd738e, D930020B18Rik, D930048N14Rik, Daam1, Dab1, Dab2, Dab2ip, Dach1, Dach2, Dact1, Dact3, Dad1, Dag1, Dagla, Daglb, Dalrd3, Dand5, Dao, Dap, Dap3,
Dapk2, Dapk3, Dapl1, Dapp1, Dars1, Dars2, Daw1, Daxx, Dazap1, Dazap2, Dazl, Dbf4, Dbi, Dbil5, Dbn1, Dbndd1, Dbndd2, Dbnl, Dbp, Dbr1, Dbt, Dcaf1, Dcaf10, Dcaf11, Dcaf12,
Dcaf13, Dcaf15, Dcaf17, Dcaf4, Dcaf5, Dcaf6, Dcaf7, Dcaf8, Dcakd, Dcbld1, Dcbld2, Dcc, Dcdc2a, Dcdc2c, Dchs1, Dck, Dclk1, Dclk2, Dclre1a, Dclre1b, Dclre1c, Dcp1a, Dcp1b, Dcp2, Dcph1,
Dcps, Dcst1, Dctd, Dctn1, Dctn2, Dctn3, Dctn4, Dctn5, Dctn6, Dctpp1, Dcun1d1, Dcun1d2, Dcun1d3, Dcun1d4, Dcun1d5, Dcxr, Dda1, Ddah1, Ddah2, Ddb1, Ddb2, Ddc, Ddhd1, Ddhd2, Ddi2,
Ddias, Ddit3, Ddit4, Ddit4l, Ddn, Ddo, Ddost, Ddr1, Ddrgk1, Ddt, Ddx1, Ddx10, Ddx11, Ddx17, Ddx18, Ddx19a, Ddx19b, Ddx20, Ddx21, Ddx23, Ddx24, Ddx25, Ddx27, Ddx31, Ddx39a,
Ddx39b, Ddx3x, Ddx4, Ddx41, Ddx42, Ddx43, Ddx46, Ddx47, Ddx49, Ddx50, Ddx51, Ddx52, Ddx54, Ddx55, Ddx56, Ddx59, Ddx6, Deaf1, Decr1, Decr2, Dedd, Dedd2, Def6, Def8, Defb2,
Defb29, Defb42, Defb43, Defb51, Degs1, Degs1l, Degs2, Dek, Dele1, Dennd10, Dennd11, Dennd1a, Dennd1b, Dennd1c, Dennd2a, Dennd2b, Dennd2c, Dennd2d, Dennd3, Dennd4a, Dennd4b, Dennd4c, Dennd5a, Dennd6a, Dennd6b,
Denr, Depdc1a, Depdc1b, Depdc5, Depdc7, Depp1, Deptor, Dera, Derl1, Derl2, Derl3, Derpc, Des, Desi1, Desi2, Det1, Deup1, Dexi, Dffa, Dffb, Dgat1, Dgat2, Dgcr2, Dgcr6, Dgcr8,
Dgka, Dgkd, Dgke, Dgkg, Dgkh, Dgki, Dgkq, Dgkz, Dglucy, Dguok, Dhcr24, Dhcr7, Dhdds, Dhdh, Dhfr, Dhodh, Dhps, Dhrs1, Dhrs11, Dhrs13, Dhrs3, Dhrs4, Dhrs7, Dhrs7b, Dhrs9,
Dhx15, Dhx16, Dhx29, Dhx30, Dhx32, Dhx33, Dhx34, Dhx35, Dhx36, Dhx37, Dhx38, Dhx40, Dhx57, Dhx58, Dhx8, Dhx9, Diablo, Diaph1, Diaph2, Diaph3, Dicer1, Dido1, Dimt1, Dio2, Dio3,
Dip2a, Dip2b, Dip2c, Dipk1a, Dipk1b, Dipk1c, Dipk2a, Diras1, Diras2, Dis3, Dis3l, Dis3l2, Disc1, Disp1, Disp2, Disp3, Dixdc1, Dkc1, Dkk3, Dkkl1, Dlat, Dlc1, Dld, Dlec1, Dlg1,
Dlg2, Dlg3, Dlg4, Dlg5, Dlgap1, Dlgap2, Dlgap3, Dlgap4, Dlgap5, Dlk1, Dlk2, Dll1, Dll3, Dlst, Dlx1, Dlx2, Dlx4, Dlx5, Dlx6, Dmac1, Dmac2, Dmac2l, Dmap1, Dmc1, Dmd,
Dmkn, Dmpk, Dmrt1, Dmrt2, Dmrt3, Dmrta2, Dmrtb1, Dmrtc2, Dmtf1, Dmtn, Dmwd, Dmxl1, Dmxl2, Dna2, Dnaaf1, Dnaaf10, Dnaaf11, Dnaaf19, Dnaaf4, Dnaaf5, Dnaaf6, Dnah1, Dnah10, Dnah11, Dnah17,
Dnah2, Dnah6, Dnah7a, Dnah7b, Dnah9, Dnai1, Dnai2, Dnai4, Dnai7, Dnaja1, Dnaja2, Dnaja3, Dnaja4, Dnajb1, Dnajb11, Dnajb12, Dnajb14, Dnajb2, Dnajb3, Dnajb4, Dnajb5, Dnajb6, Dnajb9, Dnajc1, Dnajc10,
Dnajc11, Dnajc12, Dnajc13, Dnajc14, Dnajc15, Dnajc16, Dnajc17, Dnajc18, Dnajc19, Dnajc2, Dnajc21, Dnajc22, Dnajc24, Dnajc25, Dnajc27, Dnajc28, Dnajc3, Dnajc30, Dnajc4, Dnajc5, Dnajc5g, Dnajc6, Dnajc7, Dnajc8, Dnajc9,
Dnal1, Dnal4, Dnali1, Dnase1, Dnase1l1, Dnase1l3, Dnase2a, Dnase2b, Dnd1, Dner, Dnhd1, Dnlz, Dnm1, Dnm1l, Dnm2, Dnm3, Dnmbp, Dnmt1, Dnmt3a, Dnmt3b, Dnmt3l, Dnpep, Dnph1, Dnttip1, Dnttip2,
Doc2a, Doc2b, Dock1, Dock10, Dock11, Dock2, Dock3, Dock4, Dock5, Dock6, Dock7, Dock8, Dock9, Dohh, Dok1, Dok2, Dok3, Dok4, Dok5, Dok7, Dolk, Dolpp1, Donson, Dop1a, Dop1b,
Dot1l, Dpagt1, Dpcd, Dpep2, Dpep3, Dpf1, Dpf2, Dpf3, Dph1, Dph2, Dph3, Dph5, Dph6, Dph7, Dpm1, Dpm2, Dpm3, Dpp10, Dpp3, Dpp6, Dpp7, Dpp8, Dpp9, Dpy19l1, Dpy19l2,
Dpy19l3, Dpy19l4, Dpy30, Dpyd, Dpys, Dpysl2, Dpysl3, Dpysl4, Dpysl5, Dr1, Dram1, Dram2, Drap1, Draxin, Drc1, Drc10, Drc11, Drc11l, Drc2, Drc3, Drc4, Drc8, Drd1, Drd3, Drd5,
Drg1, Drg2, Drgx, Drosha, Dscam, Dscc1, Dse, Dsel, Dsg1b, Dsg2, Dsn1, Dsp, Dst, Dstn, Dstyk, Dtd1, Dtd2, Dtl, Dtnb, Dtnbp1, Dtwd1, Dtwd2, Dtx1, Dtx2, Dtx3,
Dtx3l, Dtx4, Dtymk, Duox2, Duoxa2, Dus1l, Dus2, Dus4l, Dusp1, Dusp10, Dusp11, Dusp12, Dusp13, Dusp14, Dusp15, Dusp16, Dusp18, Dusp19, Dusp2, Dusp22, Dusp23, Dusp26, Dusp28, Dusp3, Dusp4,
Dusp5, Dusp6, Dusp7, Dusp8, Dut, Dux, Duxf4, Dvl1, Dvl2, Dvl3, Dxo, Dydc1, Dym, Dync1h1, Dync1i1, Dync1i2, Dync1li1, Dync1li2, Dync2h1, Dync2i1, Dync2li1, Dynll1, Dynll2, Dynlrb1, Dynlrb2
